Disease: X-linked warfarin sensitivity
Species: Xenopus laevis
Database: Alliance of Genome Resources disease annotations
Description: An inherited metabolic disorder that is characterized by bleeding complications when given warfarin for anticoagulation and that has material basis in variation in the F9 gene on chromosome Xq27.
Identifier: DOID:0080839
Synonyms: COUMARIN SENSITIVITY, X-LINKED
Parent terms: is a warfarin sensitivity
Evidence codes: IEA electronic annotation

Associated genes (2):
- f9.L (coagulation factor 9 L homeolog): implicated via orthology, IEA based on F9 (Hsa)
- f9.S (coagulation factor 9 S homeolog): implicated via orthology, IEA based on F9 (Hsa)
